Organism: Homo sapiens
Source: Enrichr library DisGeNET
Set type: genes associated with a disease
Resource: https://www.disgenet.org

Genes (10):
SLCO3A1, IL6, IFNA2, NOS3, SELE, NOD2, TRIM21, NFKB1, NOS1, ACE

Set: Intestinal Perforation
